Organism: Homo sapiens
Source: miEAA, NPInter mature

microRNAs (24):
hsa-miR-581, hsa-miR-2861, hsa-miR-1226-3p, hsa-miR-663b, hsa-miR-140-3p, hsa-miR-500a-3p, hsa-miR-4312, hsa-miR-361-3p, hsa-miR-3202, hsa-miR-124-3p, hsa-miR-1257, hsa-miR-4256, hsa-miR-573, hsa-miR-542-3p, hsa-miR-128-3p, hsa-miR-3184-5p, hsa-miR-323a-3p, hsa-miR-4276, hsa-miR-3120-3p, hsa-miR-3130-3p, hsa-miR-1205, hsa-miR-552-3p, hsa-miR-764, hsa-miR-4255

microRNA set: PIGT
